Pituitary Short Stature
Homo sapiens, Harmonizome dataset DisGeNET Gene-Disease Associations

Link: https://www.disgenet.org/browser/0/1/0/C2874190
Set type: disease
Association: gene-disease associations curated from genetic association studies
Measurement: genetic association by data aggregation from genome-wide association and other genetic association studies

Genes (8):
CSHL1, GHRH, GNRH1, GNRHR, KISS1, KISS1R, NR5A1, TACR3
